Organism: Mus musculus
Source: MSigDB 2026.2.Mm, Mammalian Phenotype Ontology

Members (40):
Ggt1, Sry, Tbpl2, Ahr, Sh2b1, Redic1, Gnrhr, Gclm, Vrk1, Abhd2, Nfe2l2, Fst, Zp2, Aqp4, Prop1, Bnc1, Cdkn1b, Grem2, Wdr11, Smad3, Nsmf, E330023G01Rik, Asah1, Irs2, Hsf2bp,
Scaper, Csf1, Npc1, Polr3h, Tm9sf5, Sgpl1, Ptpn6, Uchl1, Hmmr, Zp3, Fhl2, Taf4b, Kit, Gas2, Cpeb3

Gene list: MP_DECREASED_TERTIARY_OVARIAN_FOLLICLE_NUMBER
fewer than normal numbers of the ovarian follicle in which the primary oocyte attains its full size and is surrounded by an extracellular glycoprotein layer (zona pellucida) that separates it from a peripheral layer of follicular cells permeated by one or more fluid-filled antra; the primary oocyte occupies the cumulus oophorus while the theca of the follicle develops into internal and external layers
Exact source: MP:0011129
